microRNA set: inner medullary collecting duct development (GO:0072061)
Species: Mus musculus
Database: miEAA, GO Annotations indirect mature

microRNAs (1):
- mmu-miR-7b-5p
